Organism: Homo sapiens
Source: KEA3, STRING library
Content: functional partners from STRING

Associated proteins (1561):
A1BG-AS1, ABI1, ABI2, ABI3, ABL1, ABTB1, ACTA1, ACTA2, ACTB, ACTBL2, ACTC1, ACTG1, ACTG2, ACTL10, ACTL6A, ACTL6B, ACTL7A, ACTL7B, ACTL8, ACTL9, ACTR10, ACTR1A, ACTR1B, ACTR2, ACTR3,
ACTR3B, ACTR3C, ACTR8, ACTRT1, ACTRT2, ACTRT3, ACVR2A, ACVR2B, ADD1, ADD2, ADD3, AGO1, AGO2, AGO3, AGO4, AGRN, AIF1, AIF1L, AK9, AKAP1, AKAP13, AKT1, ALCAM, ALDH18A1, ALG1,
ALG11, ALG1L1P, ALG1L2, ALG2, AMH, ANK1, ANK2, ANK3, ANKAR, ANKDD1A, ANKDD1B, ANKEF1, ANKFY1, ANKHD1, ANKLE1, ANKMY2, ANKRA2, ANKRD1, ANKRD10, ANKRD16, ANKRD17, ANKRD18A, ANKRD18B, ANKRD2, ANKRD20A1,
ANKRD20A2P, ANKRD20A3P, ANKRD20A4P, ANKRD22, ANKRD23, ANKRD24, ANKRD26, ANKRD27, ANKRD28, ANKRD29, ANKRD30A, ANKRD30B, ANKRD30BL, ANKRD35, ANKRD36, ANKRD36B, ANKRD36C, ANKRD37, ANKRD39, ANKRD42, ANKRD44, ANKRD46, ANKRD49, ANKRD50, ANKRD52,
ANKRD53, ANKRD54, ANKRD55, ANKRD6, ANKRD60, ANKRD61, ANKRD62, ANKRD63, ANKRD65, ANKRD66, ANKRD7, ANKRD9, ANKS1A, ANKS1B, ANKS3, ANKS4B, ANKS6, ANLN, APC, APC2, APEX1, APEX2, AR, ARAF, ARF1,
ARF3, ARF4, ARF5, ARF6, ARHGAP11A, ARHGAP19, ARHGAP20, ARHGAP29, ARHGAP32, ARHGAP35, ARHGAP45, ARHGAP5, ARHGEF1, ARHGEF11, ARHGEF12, ARHGEF18, ARHGEF2, ARHGEF28, ARHGEF6, ARHGEF7, ARID2, ARK2C, ARL1, ARL10, ARL11,
ARL13B, ARL14, ARL15, ARL16, ARL17A, ARL17B, ARL3, ARL4A, ARL4C, ARL4D, ARL5A, ARL5B, ARL5C, ARL6, ARL8A, ARL8B, ARL9, ARPC2, ASB1, ASB10, ASB11, ASB12, ASB13, ASB14, ASB15,
ASB16, ASB18, ASB2, ASB3, ASB4, ASB5, ASB6, ASB7, ASB8, ASB9, ASF1B, ASPM, ASPN, ASZ1, ATAD2B, ATCAY, ATR, ATXN2, ATXN2L, AURKA, AURKB, AURKC, AXIN1, AXIN2, AZI2,
BARD1, BARX1, BAZ1A, BAZ1B, BAZ2A, BAZ2B, BCL3, BDNF, BICD2, BIRC5, BIRC6, BLM, BMP10, BMP15, BMP2, BMP3, BMP4, BMP5, BMP6, BMP7, BMP8A, BMP8B, BOD1L1, BOLA2, BOLA2B,
BORA, BPTF, BRAF, BRCA1, BRCC3, BRD2, BRD3, BRD4, BRDT, BTG2, BTRC, BUB1, BUB1B, BUB1B-PAK6, CABLES1, CABLES2, CABP1, CABP2, CABP4, CABP5, CABP7, CACNB1, CACNB2, CACNB4, CALB1,
CALB2, CALM1, CALM2, CALM3, CALML3, CALML4, CALML5, CALML6, CALN1, CAMK2A, CAMK2B, CAMK2D, CAMK2G, CAMKK1, CAMKK2, CAP2, CARD10, CARD11, CARD14, CASK, CASKIN1, CASKIN2, CASP7, CBL, CBLB,
CBLC, CCDC144A, CCNA1, CCNA2, CCNB1, CCNB2, CCNB3, CCNE1, CCNE2, CCNF, CCNG1, CCNH, CCNO, CD4, CDC14A, CDC14B, CDC20, CDC25A, CDC25B, CDC25C, CDC34, CDC42, CDC42BPA, CDC42BPB, CDC42BPG,
CDC45, CDC6, CDC7, CDCA2, CDCA5, CDCA7, CDCA8, CDK1, CDK11A, CDK11B, CDK16, CDK18, CDK2, CDK5RAP2, CDKL1, CDKN1B, CDKN2A, CDKN2AIP, CDKN2B, CDKN2C, CDKN2D, CDKN3, CDT1, CECR2, CEND1,
CENPA, CENPE, CENPF, CENPI, CENPK, CEP152, CEP55, CERS1, CETN1, CETN2, CETN3, CFL1, CFL2, CHAF1A, CHAF1B, CHEK1, CHKA, CHKB, CHML, CHMP3, CHMP4A, CHMP4B, CHN1, CHN2, CHP1,
CHP2, CHTF18, CIB1, CIB2, CIB3, CIB4, CKAP2, CKAP2L, CKAP5, CKS1B, CKS2, CLIC4, CLIP4, CLPB, CLSPN, CLXN, CPAP, CPB1, CPLANE2, CREBBP, CRK, CRKL, CSNK1A1, CSNK2B, CTCFL,
CTNNB1, CTSD, CTTN, CTTNBP2, CUL1, CUL3, CUL4A, CUL4B, CYTIP, DAAM1, DAAM2, DAPK3, DCAF10, DDR1, DDX43, DEPDC1, DEPDC1B, DERL1, DERL2, DERL3, DGKD, DIAPH1, DIAPH2, DIAPH3, DIRAS1,
DIRAS2, DIRAS3, DISC1, DLG1, DLG2, DLG3, DLG4, DLG5, DLGAP1, DLGAP2, DLGAP3, DLGAP4, DLGAP5, DMC1, DMD, DMPK, DNA2, DNAJC10, DNAJC27, DNAJC6, DNMBP, DNMT3B, DOK1, DOK2, DOK3,
DOK4, DOK5, DOK6, DOK7, DONSON, DRC8, DROSHA, DRP2, DSCC1, DSTN, DTL, DUSP1, DUSP10, DUSP12, DUSP13B, DUSP14, DUSP15, DUSP16, DUSP18, DUSP19, DUSP2, DUSP21, DUSP22, DUSP23, DUSP26,
DUSP28, DUSP29, DUSP3, DUSP4, DUSP5, DUSP6, DUSP7, DUSP8, DUSP9, DVL1, DVL2, DVL3, DYNC1H1, DYNC2H1, DYRK1A, DZIP3, E2F1, E2F2, E2F3, E2F4, E2F5, E2F6, E2F7, E2F8, ECT2,
ECT2L, EFCAB11, EFCAB13, EFCAB3, EFCAB6, EFCAB7, EFCAB9, EFNA1, EFNA2, EFNA3, EFNA4, EFNA5, EFNB1, EFNB2, EFNB3, EGFLAM, EIF4G1, EIF4G2, EIF4G3, ELP3, ENO2, EP300, EP400, EPHA3, EPHA7,
EPM2A, EPRS1, ERAS, ERBIN, ERCC6L, ERH, ERLEC1, ESPL1, ESPN, ESPNL, ETNK1, ETNK2, EVL, EXO1, EYS, EZR, FAM174C, FANCI, FANCM, FANK1, FBXL19, FBXO45, FBXW11, FEM1A, FEM1B,
FEM1C, FEN1, FGD1, FGD2, FGD3, FGD4, FGFR3, FGFR4, FHDC1, FHOD3, FIGNL1, FKBP10, FKBP11, FKBP14, FKBP15, FKBP1A, FKBP1B, FKBP1C, FKBP2, FKBP3, FKBP4, FKBP5, FKBP6, FKBP7, FKBP8,
FKBP9, FLRT1, FMN1, FMN2, FMNL1, FMNL2, FN1, FOXK1, FOXM1, FRAT1, FRAT2, FRMPD2, FRS2, FRS3, FZD3, FZD7, G3BP1, GABPB1, GABPB2, GABRA2, GAK, GALK2, GAPVD1, GART, GAS7,
GCC2, GCNA, GDF1, GDF10, GDF11, GDF15, GDF2, GDF3, GDF5, GDF6, GDF7, GDF9, GEM, GFI1B, GMIP, GMNN, GOPC, GPN2, GRAP, GRAP2, GRAPL, GRB2, GRIA3, GRID2, GRID2IP,
GRIN1, GRIN2A, GRIN2B, GRIN2C, GRIN2D, GRIN3A, GRIN3B, GRIP1, GRIP2, GRK2, GRK5, GTF2B, GUCA1A, GUCA1B, GUCA1C, GUK1, GYS1, GYS2, H2AX, HACE1, HAUS6, HCLS1, HCN1, HCN2, HCN3,
HCN4, HECTD1, HECW2, HELLS, HELZ2, HGS, HJURP, HMCN2, HMGB2, HMMR, HPCA, HPCAL1, HPCAL4, HRAS, HSP90AA1, HSP90AB1, HSP90B1, HSPBP1, HSPG2, HUNK, IER3IP1, IFT27, IGDCC3, IGF1, IGF2,
IGF2BP1, IGF2BP3, IGHV3-11, IGHV3-15, IGHV3-43D, IGHV4-38-2, IGLL5, IL16, IL1RAPL1, IL1RAPL2, ILK, ILKAP, INCENP, INF2, INHA, INHBA, INHBB, INHBC, INHBE, INPP5B, INPP5D, INPP5E, INPP5J, INPP5K, INPPL1,
INS, INS-IGF2, INSR, INVS, IPMK, IQGAP3, IRS1, IRS2, IRS4, ITPKA, ITSN1, ITSN2, JUP, KANK1, KANK2, KANK3, KANK4, KAT2A, KAT2B, KCNH2, KCNH3, KCNH4, KCNH6, KCNH7, KCNH8,
KCNIP1, KCNIP2, KCNIP3, KCNIP4, KCTD6, KDM2B, KDM6A, KDM6B, KIAA1614, KIDINS220, KIF11, KIF12, KIF13A, KIF13B, KIF14, KIF15, KIF16B, KIF17, KIF18A, KIF18B, KIF19, KIF1A, KIF1B, KIF1C, KIF20A,
KIF20B, KIF21A, KIF21B, KIF22, KIF23, KIF24, KIF25, KIF26A, KIF26B, KIF27, KIF2A, KIF2B, KIF2C, KIF3A, KIF3B, KIF3C, KIF4A, KIF4B, KIF5A, KIF5B, KIF5C, KIF6, KIF7, KIF9, KIFC1,
KIFC2, KIFC3, KLF1, KMT5A, KNTC1, KPNA2, KRAS, LEFTY1, LEFTY2, LEKR1, LIG1, LIG3, LIG4, LIMD1, LIMK1, LIMK2, LINGO1, LLGL1, LLGL2, LMNB2, LNX1, LNX2, LOC102724560, LONRF2, LRGUK,
LRIT1, LRIT3, LRRC1, LRRC20, LRRC4B, LRRC7, LRRK1, LRRK2, LRRN3, LURAP1, MAD2L1, MAG, MAGI3, MAGOH, MAGOHB, MAP2K1, MAP2K2, MAP2K5, MAP3K15, MAP3K5, MAP3K6, MAP4K4, MAPK1, MAPK11, MAPK12,
MAPK13, MAPK14, MAPK15, MAPK3, MAPK4, MAPK6, MAPK7, MARCHF5, MARK4, MAST1, MAST2, MASTL, MCM10, MCM2, MCM3, MCM4, MCM5, MCM6, MCM7, MCM8, MCM9, MCMDC2, MCPH1, MED15, MEF2A,
MEF2B, MEF2C, MEF2D, MELK, MET, MIB1, MIB2, MINK1, MKI67, MND1, MPDZ, MPHOSPH8, MPP1, MPP2, MPP3, MPP4, MPP7, MRAS, MRPL16, MSH2, MSH6, MSN, MST1R, MSTN, MTOR,
MTPN, MUSK, MYBL2, MYCBP2, MYD88, MYH1, MYH10, MYH11, MYH14, MYH3, MYH4, MYH6, MYH7, MYH7B, MYH8, MYH9, MYL1, MYL10, MYL11, MYL12A, MYL12B, MYL2, MYL3, MYL4, MYL5,
MYL6, MYL6B, MYL7, MYL9, MYLK, MYO16, MYO18B, MYO3A, MYO3B, MYO9A, MYO9B, MYOM1, MYSM1, NCALD, NCAPD2, NCAPD3, NCAPG, NCAPG2, NCAPH, NCK1, NCK2, NCKAP1, NCOA3, NCS1, NDC80,
NEIL3, NEK2, NEK6, NET1, NF2, NFKB1, NFKB2, NFKBIA, NFKBIB, NFKBID, NFKBIE, NFKBIZ, NGEF, NGF, NHERF1, NHERF2, NHERF4, NIM1K, NKPD1, NLRP11, NME8, NMRK1, NMRK2, NODAL, NPM1,
NRARP, NRAS, NRK, NSD1, NSD2, NSD3, NSF, NTF3, NTF4, NUDT12, NUF2, NUMB, NUMBL, NUP153, NUP155, NUSAP1, NVL, NYNRIN, OBSL1, OCM, OCM2, OCRL, OIP5, ORC1, ORC2,
OS9, PAG1, PAIP1, PAK1, PAK2, PAK3, PAK4, PAK5, PALS1, PALS2, PAPLN, PARD3, PARD3B, PARD6A, PARD6B, PARD6G, PARK7, PASK, PATJ, PBK, PBRM1, PCLAF, PCM1, PCNA, PDCD6,
PDCD6IP, PDE4DIP, PDP1, PDP2, PDPK1, PDS5A, PDS5B, PDZD11, PDZD2, PDZD7, PDZK1, PEX6, PFN1, PFN2, PFN4, PHLPP2, PI4KA, PI4KB, PIDD1, PIGA, PIGK, PIK3C2A, PIK3C2B, PIK3C2G, PIK3R2,
PIM1, PIM2, PIM3, PIMREG, PINK1, PJA1, PJA2, PKLR, PKM, PKMYT1, PKN1, PKN2, PKP4, PLCB1, PLCB2, PLCB3, PLCB4, PLCD1, PLCD3, PLCD4, PLCE1, PLCG1, PLCG2, PLCH1, PLCH2,
PLCL1, PLCL2, PLCZ1, PLEC, PLEK, PLEKHG4B, PLEKHG5, PLK1, PLK2, PLK4, PLK5, PNISR, PNKP, POLA1, POLE, POLE2, POLQ, POTEB2, POTEC, POTED, POTEE, POTEF, POTEG, POTEH, POTEI,
POTEJ, POTEM, PP2D1, PPEF1, PPEF2, PPM1A, PPM1B, PPM1D, PPM1E, PPM1F, PPM1G, PPM1K, PPM1L, PPM1N, PPP1CA, PPP1CB, PPP1CC, PPP1R12A, PPP1R12B, PPP1R12C, PPP1R16A, PPP1R16B, PPP1R27, PPP2CA, PPP2CB,
PPP2R5A, PPP2R5B, PPP2R5C, PPP2R5D, PPP2R5E, PPP3CA, PPP3CB, PPP3CC, PPP3R1, PPP3R2, PPP4C, PPP5C, PPP5D1P, PPP6C, PPTC7, PRC1, PRICKLE1, PRICKLE2, PRICKLE3, PRKAA1, PRKAA2, PRKDC, PRKX, PRMT6, PROM1,
PROM2, PSEN1, PSEN2, PSKH1, PSMD10, PSRC1, PTEN, PTK2B, PTK7, PTPDC1, PTPN1, PTPN11, PTPN12, PTPN13, PTPN14, PTPN18, PTPN2, PTPN20, PTPN21, PTPN22, PTPN23, PTPN3, PTPN4, PTPN5, PTPN6,
PTPN7, PTPN9, PTPRA, PTPRB, PTPRC, PTPRD, PTPRE, PTPRF, PTPRG, PTPRH, PTPRJ, PTPRK, PTPRM, PTPRN, PTPRN2, PTPRO, PTPRQ, PTPRR, PTPRS, PTPRT, PTPRU, PTPRZ1, PTTG1, PVALB, RAB11A,
RAB11B, RAB12, RAB14, RAB25, RAB2A, RAB2B, RAB35, RAB39A, RAB39B, RAB42, RAB4A, RAB4B, RAB6B, RAB9A, RABEPK, RABGEF1, RABL2A, RABL2B, RAC1, RAC2, RAC3, RACGAP1, RAD21, RAD21L1, RAD51,
RAD51B, RAD51C, RAD51D, RAD54L, RAF1, RAI14, RALA, RALB, RANBP10, RANBP9, RAP1A, RAP1B, RAP2A, RAP2B, RAP2C, RAPGEF1, RASD1, RASD2, RASL10A, RASL10B, RASL11A, RASL11B, RASL12, RBBP4, RBBP7,
RBM44, RCC1, RCVRN, RDX, REC8, RECQL4, REL, REM1, REM2, REPS1, RERG, RERGL, RESP18, RFC3, RFC4, RFXANK, RGS1, RGS10, RGS11, RGS12, RGS13, RGS14, RGS16, RGS17, RGS18,
RGS19, RGS2, RGS20, RGS21, RGS3, RGS4, RGS5, RGS6, RGS7, RGS8, RGS9, RHBDL3, RHEB, RHEBL1, RHOA, RHOB, RHOBTB1, RHOBTB2, RHOBTB3, RHOC, RHOD, RHOF, RHOG, RHOH, RHOJ,
RHOQ, RHOT1, RHOT2, RHOU, RHOV, RHPN1, RHPN2, RIF1, RIPK2, RIPK4, RIT1, RIT2, RLIM, RMI2, RNASEH2A, RNASEL, RND1, RND2, RND3, RNF103, RNF11, RNF111, RNF115, RNF122, RNF126,
RNF130, RNF14, RNF150, RNF17, RNF181, RNF215, RNF24, RNF32, RNF38, RNF43, RNF44, RNF6, RNFT2, ROBO1, ROCK1, ROCK2, RPAP3, RPL10, RPL10L, RPS6KA1, RPS6KB1, RPS6KB2, RPS6KC1, RRAD, RRAS,
RRAS2, RRM1, RRM2, RTKN, RTN4R, SACK1D, SAE1, SAMD5, SAMSN1, SASH1, SASH3, SASS6, SCGN, SCRG1, SCRIB, SDK2, SEPTIN1, SEPTIN2, SEPTIN3, SEPTIN4, SEPTIN5, SEPTIN6, SEPTIN7, SEPTIN9, SETD1A,
SFN, SGK1, SGK2, SGK3, SH2D1A, SH2D1B, SH3PXD2A, SHANK1, SHANK2, SHC1, SHC2, SHC3, SHC4, SHCBP1, SHROOM2, SHROOM3, SIK1, SIL1, SIRT1, SKA1, SKA2, SKA3, SKP1, SLC11A1, SLC11A2,
SLC27A3, SLC2A1, SLC2A9, SLF1, SMAD4, SMARCC1, SMARCC2, SMC1A, SMC2, SMC4, SMC5, SMG1, SNAP25, SNCAIP, SOS1, SOS2, SPAG5, SPATA21, SPC24, SPC25, SPEG, SPRYD3, SPTBN2, SRC, SRCAP,
SRCIN1, SRF, SRPK1, SSH1, SSH2, SSH3, STARD9, STIL, STK11, STK32A, STK32B, STK32C, STK36, STK40, STRAP, STXBP5L, STYX, STYXL1, STYXL2, SVIL, SYNJ1, SYNJ2, SYNJ2BP, SYNPO2, SYNRG,
TAB1, TAC4, TAF7, TAF7L, TAF9B, TAGAP, TAMALIN, TANC1, TANC2, TBKBP1, TCF20, TCF25, TCF7L2, TDRKH, TESC, TGFB1, TGFB2, TGFB3, TGOLN2, THOC1, TICRR, TIMELESS, TJP1, TJP2, TK1,
TMEM250, TNC, TNIK, TNK2, TNKS, TNKS2, TNNC1, TNNC2, TNS1, TNS2, TNS3, TNS4, TONSL, TOP2A, TOP2B, TP53RK, TP73, TPR, TPTE, TPTE2, TPX2, TRAF7, TRAIP, TRAP1, TRIB1,
TRIB2, TRIB3, TRIM23, TRIM47, TRIP13, TRIP6, TROAP, TRPA1, TRRAP, TSSK1B, TSSK2, TSSK3, TSSK4, TSSK6, TTC3, TTF2, TTK, TTN, TUBB, TUBD1, TUBG1, TUBG2, TYMS, UACA, UAP1,
UAP1L1, UBE2A, UBE2B, UBE2C, UBE2D1, UBE2D2, UBE2D3, UBE2D4, UBE2E1, UBE2E2, UBE2E3, UBE2G1, UBE2I, UBE2J1, UBE2K, UBE2L3, UBE2L6, UBE2N, UBE2O, UBE2R2, UBE2S, UBE2T, UBE2U, UBE2W, UBE2Z,
UBLCP1, UCK1, UCK2, UCKL1, UGP2, USH1C, USH1G, USP11, USP28, USP32, USP6, USP7, UTRN, VARS1, VAV1, VAV2, VAV3, VCP, VEPH1, VPREB1, VPS35, VSNL1, WAS, WASF1, WASF2,
WASF3, WASL, WDHD1, WDR38, WDR59, WDR62, WDR64, WDR73, WDR90, WEE1, WEE2, WHRN, WNT1, WTIP, WWC1, XRCC3, YWHAB, YWHAE, YWHAG, YWHAH, YWHAQ, YWHAZ, ZDHHC13, ZDHHC17, ZFAT,
ZFHX4, ZFYVE1, ZFYVE19, ZNF367, ZNF574, ZNF622, ZNF706, ZNRF3, ZSWIM2, ZWILCH, ZWINT

Kinase: CIT (citron rho-interacting serine/threonine kinase)
